HINFP (histone H4 transcription factor)
Homo sapiens, ChEA3 tissue library, urinary

Content: genes co-expressed with the factor in samples of this tissue

Co-expressed genes (300):
TAF8, FAM227A, ZBTB8B, ADGRD2, ZNF70, TLCD2, WDR31, BCAS4, C5AR2, OPRD1, PAAF1, FAM221A, TSLIG3C, CHST12, MTO1, ZBTB25, ZNF674, RAD51D, RILPL1, RPS6KA5, AP4S1, AACS, CA5A, ZNF382, HEMK1,
MORN3, RP11-286N22.8, TCEANC2, ZBTB8A, DRC8, ZNF445, P2RX5-TAX1BP3, METTL21A, ZNF793, PTGES3L, STKLD1, ZNF766, C1orf167, C2orf81, TRIM72, TCEANC, CSF2RA, PCBD2, BEND2, CRX, GFI1B, PRAM1, ZNF557, DZANK1, ZNF774,
A1BG, GTF2IRD2, GABPB2, FCAR, SLC5A5, SCAND2P, ZNF556, TRAPPC2, IL12RB1, ZNF483, AGO3, PCSK7, ZNF713, ASB18, PSPN, PRR27, GOSR1, HAMP, MPIG6B, AP006285.1, AP006285.2, DRAXIN, IZUMO2, RP11-44F14.1, TRIM73,
CFAP97D1, ZNF829, RP11-1016B18.1, XPNPEP3, MPLKIP, TMEM192, SPATA31C1, CBFA2T2, CEACAM8, C3orf62, CA6, AP1M1, ORAI2, SH2D3A, CEP43, SLC35E3, PSMG4, ZNF383, CTRC, AMD1P4, RP11-586D19.1, AC111200.2, STMND1, HNRNPA1P54, SAG,
NLRP12, KIR3DX1, RP11-570L14.1, DNAAF1, DAND5, KCNA7, RP11-270M14.1, ST3GAL2, SLC19A4P, ZNF891, CCDC38, LINC02210, MRPS17P1, GMEB1, MPV17L, MAPKAPK5, ZNF431, ZDHHC24, FLJ42102, EFCAB11, GTF2IP11, FBXO48, DNAJC5B, MTPAP, SPN,
GRM6, SLC25A16, RP11-77H9.1, PMCHL1, IL40, SPRYD4, TRPC5, TRUB2, ABCB9, DAPK2, RILPL2, OR7D2, EIF3EP2, TBC1D27P, RPS6P20, GFOD2, IRGQ, ZNF26, METTL2B, ZNF8, ELMOD3, AC105339.1, ZNF843, SLC60A2, SLC27A5,
SSTR2, CCL16, IZUMO1, USHBP1, OPA3, RBM28, DHODH, NRDE2, GPR12, HMGB1P8, COX6B2, MYCBPAP, CASP16P, CTD-2521M24.4, FRRS1L, MTND2P12, MS4A10, SLC36A3, RNFT2, FBXL20, TERB1, DNAL1, IDO2, IARS2P1, CCDC27,
AP5S1, AC016712.1, BRDT, LETM2, PANO1, DNAH2, RBM22P2, ZNF716, SPIRE2, RPP14, GATD1, AL360294.1, ART3, PCDHA9, RP11-229P13.2, SPATA21, LRRD1, RP13-130D24.1, LRCH3, FBXL18, CTD-3006G17.2, TMEM239, CTCFL, MRNIP, CABP4,
LYRM7, PLA2G2C, LAT2, COX18, WDR97, MTND4P30, TRMT10B, CYB561A3, LRIG2, RP5-859M6.1, VTI1A, MOGAT3, SCAI, GPR82, SLC13A5, RP11-307A17.2, TMEM68, FUT2, LRTOMT, ZNF169, CIBAR1P2, RP11-648O15.1, VPS53, E2F3P2, HCAR1,
YIPF4, SVOP, MTND1P10, TOR1AIP2, TCF23, KCNJ14, C17orf75, CDHR4, ABHD1, EXOSC6, TLCD3B, TSPAN10, AL354828.1, SPP2, NSRP1, C20orf144, PXMP4, NPAP1P3, ZNF506, ATP6V0A2, SLC24A4, MSANTD1, TMEM266, YWHAQP5, HOATZ,
GEMIN6, DMBT1L1, NKAP, ZBTB3, UQCRHL, CNKSR3, AKR1D1, RP4-701O16.5, ZNF7, CATSPER2, RP3-499B10.3, USP8, RP11-444E17.6, PSMD9, SAR1B, KIF6, ARL11, RDH13, KLHL33, TMEM67, DUSP28, KCTD19, CYP2B7P, DNAAF6, NOL9,
CFAP107, FEM1A, TYW5, HERC4, ZNF835, SMG1P7, RP11-820K3.3, ISLR2, RSPH3, INPP5B, PRR23C, FAAP24, FAM177A1, THAP6, TVP23C, RP11-483G21.3, CIMIP5, STRC, FBXO27, NT5DC3, TSPAN31, CERS5, AC010287.1, OR51E2, DMC1
